Gene set: Meleda disease
Species: Homo sapiens
Database: Enrichr library Rare Diseases AutoRIF Gene Lists
Set type: genes associated with a disease
Resource: https://amp.pharm.mssm.edu/geneshot/

Genes (101):
AAGAB ABO ADAM17 ADM AQP5 BAD BCR BRAF BRCA1 CA2 CARD14 CD1A CD2 CD28 CD4 CDSN CFP CFTR CHIA CHRNA7 COIL COL14A1 CSTA CTSC CTSG
DMC1 DSC2 DSC3 DSG1 DSG2 DSG3 DSG4 DSP EDA EDAR EGF EGFR EVPL FECH GAN GJA1 GJB2 GJB3 GJB4 GJB6 GPI GRHL2 GZMA GZMB HLA-B
HLA-DQB1 HLA-DRB1 HP HRAS ITCH JUP KANK2 KRT1 KRT10 KRT14 KRT16 KRT17 KRT5 KRT6A KRT6B KRT6C KRT9 KY LAT LORICRIN LYNX1 MAL MARCO MBTPS2 MIF
MYC NSF NTRK1 PALM PKP1 PLAUR PTEN REN RHBDF2 RSPO1 SASH1 SCD SERPINB7 SLC26A4 SLURP1 SNAP29 SRC SRI SRY TAT TG TNF TRPV3 TTPA UCN
WNT10A
